Relations of Homo sapiens RAPH1 in curated interaction databases, through Pathway Commons

RAPH1 interacts with ABI1 (IntAct/BioGRID) [PMID 26496610]; ABI2 (IntAct/BioGRID) [PMID 28514442, 33961781]; ACTB (BioGRID) [PMID 34079125]; ACTC1 (BioGRID) [PMID 30890647]; APEX1 (BioGRID) [PMID 28986522]; ARHGAP12 (BioGRID) [PMID 33961781]; BICD1 (BioGRID) [PMID 28718761]; BICD2 (BioGRID) [PMID 28718761]; CBL (BioGRID) [PMID 36470425]; CCDC6 (BioGRID) [PMID 32062451]; CDC42 (BioGRID) [PMID 31871319]; CDH1 (BioGRID) [PMID 25468996]; CFTR (IntAct) [PMID 36012204]; CLK1 (BioGRID) [PMID 26167880]; DCP1A (BioGRID) [PMID 29395067]; DNM3 (IntAct/BioGRID) [PMID 26186194, 28514442, 33961781]; DNMBP (HPRD) [PMID 14506234]; EFTUD2 (BioGRID) [PMID 28515276]; EGFR (IntAct) [PMID 24076656]; ELAVL1 (BioGRID) [PMID 19322201]; ENAH (BioGRID) [PMID 15469845]; EPHB2 (IntAct/BioGRID) [PMID 35384245]; EZR (BioGRID) [PMID 34079125]; FGFR1 (IntAct/BioGRID) [PMID 35384245]; GBF1 (BioGRID) [PMID 31519766].
RAPH1 interacts with HDAC1 (BioGRID) [PMID 34709266]; KDM1A (BioGRID) [PMID 34709266]; KRAS (BioGRID) [PMID 34079125]; MAPRE1 (BioGRID) [PMID 34079125]; MAPT (IntAct) [PMID 35063084]; MATR3 (IntAct/BioGRID) [PMID 30021884]; MSN (BioGRID) [PMID 35831314]; MYO10 (BioGRID) [PMID 36861887]; NAA40 (BioGRID) [PMID 33916271]; NCK2 (IntAct/BioGRID) [PMID 26186194, 28514442, 33961781]; PCM1 (BioGRID) [PMID 32062451]; PFN1 (BioGRID) [PMID 34079125, 35271311]; PHB1 (BioGRID) [PMID 19725029]; PHLPP1 (BioGRID) [PMID 33397691]; PPP1CC (BioGRID) [PMID 30344098]; PRKN (BioGRID) [PMID 35256949]; PTPRA (IntAct/BioGRID) [PMID 27880917, 32062451]; RAC1 (BioGRID) [PMID 31871319]; RCOR1 (BioGRID) [PMID 34709266]; RET (BioGRID) [PMID 32062451]; RHOB (BioGRID) [PMID 34079125]; SH3GL1 (IntAct/DIP) [PMID 25517094]; SH3GL2 (IntAct/DIP) [PMID 24076656, 25517094]; SH3GL3 (IntAct/DIP) [PMID 24076656, 25517094]; SH3KBP1 (BioGRID) [PMID 19531213].
RAPH1 interacts with SIAH1 (BioGRID) [PMID 21988832]; SNCA (BioGRID) [PMID 36634849]; SNX2 (BioGRID) [PMID 35831314]; SRGAP1 (IntAct/BioGRID) [PMID 32203420]; SRGAP3 (IntAct/BioGRID) [PMID 32203420]; STING1 (IntAct) [PMID 29251827]; STRAP (IntAct/BioGRID) [PMID 26496610]; TRIM25 (BioGRID) [PMID 29117863]; TRIM67 (BioGRID) [PMID 36215168]; VASP (BioGRID) [PMID 15469845, 34079125]; VIRMA (BioGRID) [PMID 29507755]; XPO1 (BioGRID) [PMID 26673895]; YWHAG (IntAct/BioGRID) [PMID 36931259]; YWHAZ (BioGRID) [PMID 35271311].